# plasmodesmatal endoplasmic reticulum

Organism: Arabidopsis thaliana
Source: Gene Ontology annotations
Aspect: cellular component
Evidence codes: IDA direct assay

Endoplasmic reticulum found in plasmodesmata, junctions connecting the cytoplasm of adjacent plant cells.

Genes annotated directly (3):
- AT5G53730 (Late embryogenesis abundant (LEA) hydroxyproline-rich glycoprotein family): located in, IDA PMID:23715470
- AT1G22610 (C2 calcium/lipid-binding plant phosphoribosyltransferase family protein): located in, IDA PMID:39464151
- FTIP1 (C2 calcium/lipid-binding plant phosphoribosyltransferase family protein): located in, IDA PMID:22529749

Identifier: GO:0009511
Synonyms: plasmodesmatal ER
Parent terms: is a endoplasmic reticulum; part of plasmodesmatal desmotubule
